Organism: Macaca mulatta
Source: Gene Ontology annotations
Aspect: biological process
Evidence codes: IBA biological aspect of ancestor; IEA electronic annotation

Genes annotated directly: involved in, IEA (5):
- MX2 (MX dynamin like GTPase 2)
- ADAR (adenosine deaminase RNA specific)
- LAMP3 (lysosomal associated membrane protein 3)
- EIF2AK2 (eukaryotic translation initiation factor 2 alpha kinase 2)
- IFNAR2 (interferon alpha and beta receptor subunit 2)

Genes annotated directly: involved in, IBA (5):
A0A1D5RHF9, F6ZD87, F6ZD94, LOC697687, LOC720763

Further genes annotated to more specific terms (8):
IFNAR1, AXL, GAS6, OAS1, PDE12, GATA3, PYHIN1, RO60

GO term: response to interferon-alpha
Any process that results in a change in state or activity of a cell or an organism (in terms of movement, secretion, enzyme production, gene expression, etc.) as a result of an interferon-alpha stimulus. Interferon-alpha is a type I interferon.
Identifier: GO:0035455
Synonyms: response to leukocyte interferon; response to lymphoblast interferon; response to lymphoblastoid interferon
Parent terms: is a response to cytokine
Child terms with annotated genes: cellular response to interferon-alpha (8)
